Organism: Homo sapiens
Source: Enrichr library TargetScan microRNA 2017
Set type: predicted targets of a microRNA
Resource: http://www.targetscan.org/

Genes (351):
CCDC88C, GPR146, GPR158, ZNF148, EXPH5, DIS3, EVC2, ERBB4, ERCC5, ACADVL, RAB11FIP4, B3GNT5, CREB1, SHOX, XAF1, KCNJ10, ITK, MDM2, PLD4, GPR107, NUDT11, LHX1, COX18, COL14A1, SLC6A7,
BMI1, RELCH, ANO1, STARD5, SGIP1, CCDC40, TIA1, OSMR, B3GNT6, NUFIP2, MCFD2, MINAR1, PTPRS, DMTN, SOX1, CNST, ZNF562, DNAJB6, TM9SF4, CCT6A, KATNAL1, PCARE, XIAP, PLXDC1, CD2AP,
MEIS2, SEC14L3, AFDN, STK4, RAI1, TIMP3, DEXI, PCDHGB7, HIC2, F13A1, CNNM1, TIMMDC1, MED14, NXN, ZNF765, GEMIN8, LITAF, SYT4, WTIP, MAB21L3, ETV5, CHMP3, GPR155, RBM12B, PRMT2,
ELMOD2, OPTN, EGFL8, ABCE1, RAD51AP1, TSR3, TFAP2B, MN1, SP100, NAV1, ZFYVE1, FBXW2, EHF, NRXN2, IL16, NOS1AP, DAPP1, APOOL, CEP170, P4HA3, ANKRD33B, ZBTB4, AK9, PLXNA2, YOD1,
SMC5, RBFA, ERAP1, ZNF629, AKAP1, ISL1, PBX1, HNRNPUL2, PSD3, PSD2, RASSF10, SLFN13, MCPH1, CRCT1, NR5A2, SNX32, SLC18B1, METAP1, LRCH1, RRP7A, VAPA, KANSL1, TNFSF15, MTHFR, OGN,
DIPK2B, EGFR, TENM1, GCSAM, IGLON5, DNAJC11, PRTG, DCLK1, MTHFSD, RNF103-CHMP3, TOX, ZNF469, ICE2, MDM4, CAPN15, CASK, INSL5, FHL1, CD59, WIPI2, KMT5B, YWHAH-AS1, TMX3, MARCHF1, MUC20,
NT5DC1, TNRC6C, DUSP10, SAMD8, OPA3, NTN1, GABRA4, ALDOB, KCNB1, TCF21, ATP8A2, PDE7B, DRD2, SLC23A1, STX8, PDLIM4, DNAJA4, MPV17L, QSER1, C1D, ZNF365, VANGL2, PRKRIP1, TTN, LRRN4,
NSUN2, GPRASP1, PLEKHA1, CNP, MCF2, ELOVL6, NDUFA6, SH2D7, PDE8A, BCDIN3D, EPS8L1, PLCB1, ALKAL2, WIPF2, CAMK2A, ADAMTS3, NRARP, DNMT3A, CEP350, ACTR3B, ZNF281, CNOT2, MYO5A, OPCML, ZNF518B,
SOX2, FREM2, PIN1, KANSL3, ASCL1, CYYR1, PPP1R3B, EEF2K, RAB31, HEPH, ZNF625, ASB15, ZDHHC3, TECPR2, MEIS1, SPSB2, COMMD3-BMI1, VPS26A, ZNF608, KCTD15, FBXO45, PALM2AKAP2, PECAM1, KCNK2, CXCL12,
SLC2A12, ZNF704, RGL1, ENAH, ETV3, SERINC5, ANKRD44, H4C4, BIVM-ERCC5, CNOT11, RPH3A, FAR1, DUXA, GDNF, ITPRIPL2, DMPK, ANP32A, SLIT1, UBE3B, GRM8, TCP11L1, AGXT, GABRA3, SNTB2, SMG1,
KLF12, PRELP, PRKX, CCR9, ANK1, GABBR2, MAP3K13, TMEM70, PLN, OAS3, TIPRL, FBXO9, EGR2, ZEB2, MRPL53, METTL15, TOPBP1, ZNF48, CDK5R1, IYD, DUSP6, TTBK1, SHANK2, BTN1A1, ARSK,
LRWD1, SLC35F1, ZFP28, PHLDB2, RCC1, NAMPT, KLF3, BMF, GRHL2, SRSF6, PRF1, KCTD12, ARHGAP10, COL24A1, ATAD3C, FAM32A, APLP2, SYT12, FOXP2, ZFHX3, VPS41, MTM1, EXOC5, TMEM182, TMEM168,
PPP1R12A, MDFIC, SIN3A, NALCN, CBY1, CERKL, KCNJ13, CDS1, MAP3K2, HS6ST1, EPHA3, ENY2, ZNF816-ZNF321P, AMD1, NGEF, TES, RIIAD1, KCNK10, NUGGC, SIAH3, SEC14L2, KCNN3, BZW2, OTOS, WDR5B,
MYO1H, TK2, TMEM185B, MOG, N4BP1, SEL1L, APH1B, C10orf105, ZNF385A, RS1, PHACTR1, GNA13, SHC1, MAP1LC3B, BNC2, VAT1L, RAB3B, LUC7L, LINC00598, AGPAT3, COL23A1, NANOS1, GPATCH8, CDHR1, IER5,
TRIM29

Gene list: hsa-miR-450a
